# Hepatocellular Adenoma

Organism: Homo sapiens
Source: DisGeNET, all sources
Class: Neoplastic Process

Score 0.3 or more (9):
HNF1A, A2M, CTNNB1, HRAS, NR1I3, PTEN, CDKN1B, UBE2E2, TMEM70

Score 0.1 to 0.3 (20):
- KRAS (KRas proto-oncogene, GTPase)
- CYP2E1 (cytochrome P450 family 2 subfamily E member 1)
- HP (haptoglobin)
- PTPN11 (protein tyrosine phosphatase non-receptor type 11)
- CARM1 (coactivator associated arginine methyltransferase 1)
- BLK (BLK proto-oncogene, Src family tyrosine kinase)
- CEL (carboxyl ester lipase)
- GCK (glucokinase)
- HNF4A (hepatocyte nuclear factor 4 alpha)
- INS (insulin)
- PDX1 (pancreatic and duodenal homeobox 1)
- KCNJ11 (potassium inwardly rectifying channel subfamily J member 11)
- NEUROD1 (neuronal differentiation 1)
- PAX4 (paired box 4)
- PHKA2 (phosphorylase kinase regulatory subunit alpha 2)
- PHKG2 (phosphorylase kinase catalytic subunit gamma 2)
- PRKAR1A (protein kinase cAMP-dependent type I regulatory subunit alpha)
- ABCC8 (ATP binding cassette subfamily C member 8)
- KLF11 (KLF transcription factor 11)
- APPL1 (adaptor protein, phosphotyrosine interacting with PH domain and leucine zipper 1)

Score below 0.1, mostly text-mined (85):
- G6PC1 (glucose-6-phosphatase catalytic subunit 1)
- GLUL (glutamate-ammonia ligase)
- IL6ST (interleukin 6 cytokine family signal transducer)
- SLC37A4 (solute carrier family 37 member 4)
- GNE (glucosamine (UDP-N-acetyl)-2-epimerase/N-acetylmannosamine kinase)
- TCF7 (transcription factor 7)
- LRPPRC (leucine rich pentatricopeptide repeat containing)
- ASS1 (argininosuccinate synthase 1)
- HCA1 (Hypercalciuria, absorptive, 1)
- LOC110806263
- GOT2 (glutamic-oxaloacetic transaminase 2)
- STAT3 (signal transducer and activator of transcription 3)
- TP53 (tumor protein p53)
- HYCC1 (hyccin PI4KA lipid kinase complex subunit 1)
- CDKN2A (cyclin dependent kinase inhibitor 2A)
- CRP (C-reactive protein)
- CYP1B1 (cytochrome P450 family 1 subfamily B member 1)
- FABP1 (fatty acid binding protein 1)
- GPC3 (glypican 3)
- MST1 (macrophage stimulating 1)
- TERT (telomerase reverse transcriptase)
- A1BG (alpha-1-B glycoprotein)
- AOC1 (amine oxidase copper containing 1)
- ACTB (actin beta)
- AFP (alpha fetoprotein)
- AKT1 (AKT serine/threonine kinase 1)
- ALB (albumin)
- ALDH3A1 (aldehyde dehydrogenase 3 family member A1)
- ANXA2 (annexin A2)
- APC (APC regulator of Wnt signaling pathway)
- AZU1 (azurocidin 1)
- CCND2 (cyclin D2)
- ABCC2 (ATP binding cassette subfamily C member 2)
- MAP3K8 (mitogen-activated protein kinase kinase kinase 8)
- CYP1A2 (cytochrome P450 family 1 subfamily A member 2)
- CYP2B6 (cytochrome P450 family 2 subfamily B member 6)
- CYP2B7P (cytochrome P450 family 2 subfamily B member 7, pseudogene)
- CYP3A4 (cytochrome P450 family 3 subfamily A member 4)
- EEF1B2P2 (eukaryotic translation elongation factor 1 beta 2 pseudogene 2)
- EGF (epidermal growth factor)
- FXN (frataxin)
- FRK (fyn related Src family tyrosine kinase)
- MTOR (mechanistic target of rapamycin kinase)
- GABPA (GA binding protein transcription factor subunit alpha)
- GFAP (glial fibrillary acidic protein)
- HDLBP (high density lipoprotein binding protein)
- HMGB1 (high mobility group box 1)
- IGF2R (insulin like growth factor 2 receptor)
- IL1RN (interleukin 1 receptor antagonist)
- IL6 (interleukin 6)
- MET (MET proto-oncogene, receptor tyrosine kinase)
- MSMB (microseminoprotein beta)
- MTHFR (methylenetetrahydrofolate reductase)
- NFE2L2 (NFE2 like bZIP transcription factor 2)
- NOTCH2 (notch receptor 2)
- SAA1 (serum amyloid A1)
- SAA2 (serum amyloid A2)
- SHBG (sex hormone binding globulin)
- SPTB (spectrin beta, erythrocytic)
- SPTBN2 (spectrin beta, non-erythrocytic 2)
- SREBF1 (sterol regulatory element binding transcription factor 1)
- SSTR2 (somatostatin receptor 2)
- TGFB1 (transforming growth factor beta 1)
- UGT2B7 (UDP glucuronosyltransferase family 2 member B7)
- WNT1 (Wnt family member 1)
- CNBP (CCHC-type zinc finger nucleic acid binding protein)
- SLBP (stem-loop histone mRNA binding protein)
- LGR5 (leucine rich repeat containing G protein-coupled receptor 5)
- ABCC3 (ATP binding cassette subfamily C member 3)
- LATS1 (large tumor suppressor kinase 1)
- STAM2 (signal transducing adaptor molecule 2)
- BHLHE22 (basic helix-loop-helix family member e22)
- HEBP1 (heme binding protein 1)
- MLXIPL (MLX interacting protein like)
- TRPV2 (transient receptor potential cation channel subfamily V member 2)
- PDGFC (platelet derived growth factor C)
- KLHL1 (kelch like family member 1)
- TMPRSS13 (transmembrane serine protease 13)
- LMLN (leishmanolysin like peptidase)
- AZIN2 (antizyme inhibitor 2)
- GADL1 (GAD like acidic amino acid decarboxylase 1)
- RSPO2 (R-spondin 2)
- MIR130B (microRNA 130b)
- SYCE1L (synaptonemal complex central element protein 1 like)
- PERCC1 (proline and glutamate rich with coiled coil 1)

UMLS: C0206669
